GO term: dorsal spinal cord interneuron posterior axon guidance
Species: Danio rerio
Database: Gene Ontology annotations
Description: The process in which the migration of an axon growth cone of a dorsal spinal cord interneuron is directed to a specific target site in the posterior direction along the anterior-posterior body axis in response to a combination of attractive and repulsive cues. The anterior-posterior axis is defined by a line that runs from the head or mouth of an organism to the tail or opposite end of the organism.
Identifier: GO:0097379
Parent terms: is a anterior/posterior axon guidance; is a dorsal spinal cord interneuron axon guidance
Aspect: biological process
Evidence codes: ISS sequence or structural similarity

Genes annotated directly (1):
- lhx1a (LIM homeobox 1a): involved in, ISS
